Organism: Homo sapiens
Source: Gene Ontology annotations
Aspect: biological process
Further genes annotated only to more specific terms: 721
Evidence codes: IEA electronic annotation

Genes annotated directly: involved in, IEA (7):
- CORO1A (coronin 1A)
- CORO1B (coronin 1B)
- CORO1C (coronin 1C)
- CORO6 (coronin 6)
- HDAC6 (histone deacetylase 6)
- HSPA8 (heat shock protein family A (Hsp70) member 8)
- PTEN (phosphatase and tensin homolog)

GO term: negative regulation of cellular component organization
Any process that stops, prevents, or reduces the frequency, rate or extent of a process involved in the formation, arrangement of constituent parts, or disassembly of cell structures, including the plasma membrane and any external encapsulating structures such as the cell wall and cell envelope.
Identifier: GO:0051129
Synonyms: down regulation of cell organization; down-regulation of cell organization; downregulation of cell organization
Parent terms: is a negative regulation of cellular process; is a regulation of cellular component organization
Regulates: negatively regulates cellular component organization
Child terms with annotated genes: negative regulation of organelle organization (314); negative regulation of very-low-density lipoprotein particle remodeling (6); negative regulation of protein-containing complex assembly (129); negative regulation of cell projection organization (163); negative regulation of syncytium formation by plasma membrane fusion (52); negative regulation of plasma lipoprotein oxidation (2); negative regulation of protein-containing complex disassembly (66); negative regulation of integrin biosynthetic process (1); negative regulation of endocytosis (66); negative regulation of inclusion body assembly (13); negative regulation of cell-substrate junction organization (21); negative regulation of cell junction assembly (38); negative regulation of supramolecular fiber organization (141); negative regulation of extracellular matrix organization (27); negative regulation of adherens junction organization (2); negative regulation of membrane tubulation (2); negative regulation of fusion of virus membrane with host plasma membrane (1); negative regulation of t-circle formation (3); negative regulation of membrane invagination (1); negative regulation of chromatin organization (13); negative regulation of synapse organization (15); negative regulation of barbed-end actin filament capping (4)
